# response to phorbol 13-acetate 12-myristate

Organism: Mus musculus
Source: Gene Ontology annotations
Aspect: biological process
Evidence codes: IEA electronic annotation; ISO sequence orthology

Any process that results in a change in state or activity of a cell or an organism (in terms of movement, secretion, enzyme production, gene expression, etc.) as a result of a phorbol 13-acetate 12-myristate stimulus.

Genes annotated directly (1):
- Anxa7 (annexin A7): involved in, ISO; IEA

Genes annotated directly: involved in, ISO (5):
Cacna1b, Gria2, Grip1, Pick1, Prkca

Further genes annotated to more specific terms (13):
- Adam15 (ADAM metallopeptidase domain 15)
- Btg2 (BTG anti-proliferation factor 2)
- Cdk4 (cyclin dependent kinase 4)
- Cyba (cytochrome b-245, alpha polypeptide)
- Fbp1 (fructose bisphosphatase 1)
- Fos (Fos proto-oncogene, AP-1 transcription factor subunit)
- Inhbb (inhibin beta-B)
- Map4k1 (mitogen-activated protein kinase kinase kinase kinase 1)
- Pck1 (phosphoenolpyruvate carboxykinase 1, cytosolic)
- Pld2 (phospholipase D2)
- Prkd1 (protein kinase D1)
- Rplp0 (ribosomal protein lateral stalk subunit P0)
- Sphk2 (sphingosine kinase 2)

Identifier: GO:1904627
Synonyms: response to phorbol 12-tetradecanoate 13-acetate; response to PMA; response to tetradecanoylphorbol acetate; response to TPA
Parent terms: is a response to lipid; is a response to alcohol; is a response to ketone
Child terms with annotated genes: cellular response to phorbol 13-acetate 12-myristate (14)
